Gene group: Mitochondrial contact site and cristae organizing system subunits (MICOS)
Species: Homo sapiens
Database: HGNC gene groups
Description: References: PMID:24687277, PMID:27485409.
Identifier: HGNC group 1616
Parent terms: subgroup of Mitochondrial intermembrane space bridging complex

Members (7):
APOO APOOL CHCHD3 CHCHD6 IMMT MICOS10 MICOS13
